# activated CD4-positive, alpha-beta T cell proliferation

Organism: Mus musculus
Source: Gene Ontology annotations
Aspect: biological process
Evidence codes: IMP mutant phenotype

The expansion of an activated CD4-positive, alpha-beta T cell population by cell division.

Shown not to apply (1):
- Tnfsf18 (tumor necrosis factor (ligand) superfamily, member 18): involved in, IMP PMID:24107315

Identifier: GO:0035741
Parent terms: is a CD4-positive, alpha-beta T cell proliferation
